Organism: Drosophila melanogaster
Source: FlyEnrichr library GO Biological Process GeneRIF
Set type: genes linked to the term through PubMed papers that mention both

Genes (15):
Atg16, CG12744, esg, GATAe, gig, hop, p38b, Piezo, pros, robo1, sc, sli, Stat92E, mTor, Tsc1

Gene set: enteroendocrine cell differentiation (GO:0035883)
